Organism: Mus musculus
Source: Gene Ontology annotations
Aspect: molecular function
Evidence codes: IEA electronic annotation; ISO sequence orthology; ISS sequence or structural similarity

Genes annotated directly (1):
- Thumpd3 (THUMP domain containing 3): enables, IEA; ISS; ISO

GO term: tRNA (guanine(6)-N2)-methyltransferase activity
Catalysis of the reaction: guanosine(6) in tRNA + S-adenosyl-L-methionine = H+ + N(2)-methylguanosine(6) in tRNA + S-adenosyl-L-homocysteine.
Identifier: GO:0160117
Synonyms: m(2)G6 methyltransferase; methyltransferase Trm14
Parent terms: is a N-methyltransferase activity; is a tRNA (guanine) methyltransferase activity
